Organism: Homo sapiens
Source: Rat Genome Database disease ontology annotations
Evidence codes: IAGP association of genotype and phenotype

Genes annotated directly (1):
- GATA5 (GATA binding protein 5): IAGP from ClinVar; IAGP from OMIM; IAGP from ClinVar PMID:22641149; 4 more

Disease: Congenital Heart Defects, Multiple Types, 5
Identifier: DOID:9009140
Synonyms: CHTD5; GATA5-RELATED CONDITION; multiple types of congenital heart defects 5
Parent terms: is a Congenital Heart Defects, Multiple Types
